Organism: Danio rerio
Source: FishEnrichr library Anatomy GeneRIF Predicted zscore
Set type: genes predicted for the term from their co-expression with genes already linked to it

Genes (42):
myh10 dusp6 boc tfap2c meis1b angptl2b cemip2 yap1 zeb1b col4a5 fgfr2 gli1 cdon gli2a col4a6 mmp15b crabp2a gli2b cdh2 nr2e1 frem1b fras1 lamb1a net1 wls
kdm6ba notch3 lama5 fbn3 tfap2a ephb4a ptch2 amotl2a lrp5 foxc1a tbx2b hapln1a hmcn2 wnt5b epha4a mdka dld

Gene list: compound organ
